Organism: Homo sapiens
Source: Enrichr library Rare Diseases GeneRIF Gene Lists
Set type: genes associated with a disease
Resource: https://www.ncbi.nlm.nih.gov/gene/about-generif

Genes (224):
ONECUT2, CD36, MIR122, AREG, TLR4, DROSHA, LOXL2, PDK4, SQSTM1, CAT, RIPK3, XPO4, LITAF, DGCR8, SH3BP5, CNR2, SOD2, ICAM1, HBA1, ERN1, TLR2, TRIM21, MIR34A, ESR1, GPX1,
CCL5, NOTCH1, CXCR3, FTO, TIMP2, IGF1, HFE, GOT1, SERPINE1, APOE, RBP4, MIR33B, AQP9, MAP3K11, ESM1, SHBG, FST, ADH1C, VTN, HMOX1, CMKLR1, PPARGC1A, DKK1, CD163, HSPB1,
BCL2, MIR9-1, MIR21, FAS, DMGDH, CCRL2, DNMT1, LEP, MTTP, HNF1A, SIRT1, PTGS2, NAMPT, PTPN11, PNPLA3, CD14, PON1, TMC4, SCARB1, FNDC5, APOC3, GPT, MTOR, ANGPTL3, ADIPOR1,
FGF21, OLR1, SUCNR1, CYGB, ELANE, NR1H3, CYP17A1, SLC10A1, WWTR1, SREBF2, C3, CYP2J2, SLC25A13, MMP9, CXCL10, CES2, CFLAR, SERPINB4, IL1B, MMP2, ADIPOQ, SHC1, CCN2, ZNF267, ENPP1,
ABCC3, MAPK9, IFNL4, PARVB, HNF4A, LGALS3BP, HBB, SHH, DICER1, MIR192, MAPK8, CXCL16, BIRC5, PIN1, MIR132, VCP, NOS2, ABCA1, ABCG1, LATS2, ADIPOR2, PTX3, TM6SF2, FGF19, CXCR4,
LCN2, JCAD, NR1H2, CCL2, GCLC, GCKR, SMAD7, CP, PPARG, MT-ND6, TLR6, HGF, PLIN1, CRP, ABCC2, UCP2, AHSG, HDAC8, NFE2L2, SREBF1, BMP6, RETN, TLR9, LIPA, STAT1,
DPP4, DDIT3, TFR2, ABCB11, KRT18, CPB2, TF, MST1, CDKN2A, KRT8, PLIN5, TP53, SOST, MBOAT7, CISD2, P2RX7, IL6ST, PEPD, S100A9, FASLG, TGFB1, IL6, CNR1, NNMT, TIMP1,
GSTM1, CHUK, INHBA, TNF, STAR, SNTA1, GLP1R, STAT3, G6PC1, TUBA8, TMBIM1, PTEN, SMAD3, PEMT, VCAM1, HSPA5, IGFBP1, NR1H4, SERPINA1, CD68, IL33, APOA1, DEFA1, PPARA, CYP2E1,
AGER, MIR144, MIR33A, JAZF1, ELOVL6, CYP3A4, APOB, TGM2, IBTK, AKT1, MERTK, CTSD, CYP4F2, MYD88, SFRP5, BBC3, IL1RN, NLRP3, RARRES2, SERPINA12, IL1A, GCG, CD44, FGL1

Gene list: Non-alcoholic steatohepatitis (NASH)
